Multiple system atrophy
Homo sapiens, Enrichr library Rare Diseases AutoRIF ARCHS4 Predictions

Set type: genes associated with a disease
Resource: https://amp.pharm.mssm.edu/geneshot/

Genes (200):
UNC5A, PSD, CALM3, DCTN1, ARHGEF25, PNMA8B, KCNH3, CTIF, CHMP4B, DAGLA, ATP2B2, DNAJB2, MGAT1, GPRC5B, LMTK3, TP53INP2, GRINA, SLC25A18, IQSEC2, SLC12A5, PKD1, ADAM11, CAMKK2, SLCO2B1, ITIH1,
NDRG4, PC, CLIP2, VSNL1, KCNC3, NAPA, AK5, SLC66A2, DNM1, SPTBN4, CD81, ACAP3, ARHGEF11, ARL8A, CLPTM1, PLD3, NRXN2, PLEKHM2, CDK18, KIAA0930, AIFM3, ABR, NUCB1, CTSZ, GNAO1,
TOM1, IGSF8, APOC1, SNPH, SLC6A17, SCAMP5, PI4KA, SDF4, SEPTIN5, TAOK2, LYNX1, ATP6V0A1, NDRG2, TPPP, SYNGR1, HPCAL4, FBXL16, CEND1, ADORA1, ATP6V0C, SLC17A7, MAPK8IP1, PACSIN1, MTSS2, KIF1A,
GJB1, FCGRT, SNAP25, PDXK, HCN2, ATP1A3, MINK1, PAQR6, PPP2R2C, SCAF1, MAP1A, ATXN7L3, PPP3R1, BCL2L2, AGAP2, FAM163B, ABCA2, MAPK8IP3, GIT1, CYP27A1, C4A, SLC22A17, TOLLIP, ALDH4A1, CPLX1,
PSAP, SYN2, SPRYD3, DLG4, SEPTIN4, IDS, KLC2, GABBR1, KCNJ9, WBP2, RPH3A, OGFR, PTGDS, CAMTA2, TPCN1, SLC25A23, DGKZ, KIF5A, MAPRE3, RAB5C, SCN1B, NCS1, MAP3K10, CAMK2A, NCDN,
LMTK1, STXBP1, NGEF, ATN1, SBF1, CHN1, NRGN, ITPK1, PIP5K1C, TMEM151B, SIRPA, SPTAN1, ABHD8, ARHGEF10L, PNPLA6, LAMP1, ABHD12, KIAA0513, NACC2, CA11, NAGLU, AGT, YWHAH, USF2, DNAJC5,
AGAP3, ATRN, OGDHL, PLEKHB1, GABRD, ASPNAT, TMEM63B, SV2B, YWHAG, THRA, NPTXR, SNCB, CLSTN3, INF2, RAP1GAP, CPLX2, BRSK1, PHYHIP, RP5-1187M17.10, STX1B, CADM3, GRIN1, ACP2, GDI1, PPP6R2,
SYN1, GAS7, ARF3, PROC, PRKAR1B, LGI3, GAA, FAIM2, CLCN7, ADGRB2, GLUD1, EPHX1, TF, APOC4-APOC2, MTURN, CNTNAP1, SYP, PDZD4, PPFIA3, KCNJ4, DNAJC6, C1QC, RIMS3, TUBB4A, TEF
